# phosphatidylinositol phospholipase C activity

Organism: Homo sapiens
Source: Gene Ontology annotations
Aspect: molecular function
Evidence codes: EXP inferred from experiment; IEA electronic annotation; ISS sequence or structural similarity

Catalysis of the reaction: a 1,2-diacyl-sn-glycero-3-phospho-(1D-myo-inositol) + H2O = 1D-myo-inositol 1-phosphate + a 1,2-diacyl-sn-glycerol + H+.

Genes annotated directly (3):
- PLCD1 (phospholipase C delta 1): enables, EXP PMID:7890667; IEA
- PLCD4 (phospholipase C delta 4): enables, EXP PMID:15140260; IEA
- PLCB2 (phospholipase C beta 2): enables, EXP PMID:1644792; IEA

Genes annotated directly: enables, ISS; IEA (4):
PLCB1, PLCB3, PLCB4, PLCG1

Identifier: GO:0120548
Synonyms: phosphatidylinositol phospholipase C-type activity
Parent terms: is a C-type glycerophospholipase activity
